Organism: Mus musculus
Source: MSigDB 2026.2.Mm, Mammalian Phenotype Ontology

Members (14):
Vegfa, Fgfr3, Ednra, Tbx1, Lmnb1, Lmna, Tmem53, Gdf6, Fgfr2, Ift88, Itgb1bp1, Mmp2, Kat6b, Ibsp

Gene list: MP_ABNORMAL_CORONAL_SUTURE_MORPHOLOGY
any structural anomaly of the dense, fibrous connective tissue joint between the parietal bones and the frontal bone
Exact source: MP:0003840
